X-linked spinal muscular atrophy 2
Homo sapiens, Alliance of Genome Resources disease annotations

A spinal muscular atrophy characterized by neonatal onset of severe hypotonia, areflexia, and multiple congenital contractures associated with loss of anterior horn cells and infantile death that has material basis in hemizygous mutation in the UBA1 gene on chromosome Xp11.3.

Identifier: DOID:0111827
Synonyms: Amcx1; Arthrogryposis, X-Linked, Type I; distal AMC, X-linked; Distal Arthrogryposis Multiplex Congenita, X-Linked; infantile-onset X-linked spinal muscular atrophy; Smax2
Parent terms: is a distal arthrogryposis; is a X-linked recessive disease; is a spinal muscular atrophy
Evidence codes: IAGP association of genotype and phenotype

Associated genes (1):
- UBA1 (ubiquitin like modifier activating enzyme 1): implicated, IAGP
